Organism: Homo sapiens
Source: Harmonizome dataset CCLE Cell Line Gene CNV Profiles (part 2 of 2)
Set type: cell line
Association: gene-cell line associations by copy number variation of gene across cell lines
Measurement: copy number variation by microarray

High copy number, continued:
MIR4426, PCSK9, TIGAR, MED8, HYI, SZT2, WNT5A, LINC01343, PI4KA, UGT2A3, CCDC66, TASOR, TTC22, PDE12, HESX1, ZMYND12, ASB14, ARHGEF3-AS1, MAST2, IL17RD, GNL2, EPHA10, AIRIM, CDCA8, CASD1,
DENND6A, INPP5B, TECRL, ARF4, ZAR1L, SCLT1, C1orf210, RASA4CP, CCDC24, B4GALT2, SPDYE1, DPH2, ATP6V0B, IPO13, ARTN, LRP5L, SLC6A9

Low copy number (1567):
KRTAP2-4, NPY2R, LPP-AS2, AMER1, SPTA1, RAPGEF2, PDGFC, TP63, PPID, GLRB, UTS2B, FLJ42393, COX7B2, MAGEE2, TMEM207, GUCY1B1, TPRG1, CCDC50, FNIP2, IL1RAP, FGF12, GABRG1, P3H2, MIR944, TDO2,
MB21D2, GMNC, HYCC1, TPRG1-AS2, TTC3P1, VPS8, GABRA4, GABRA2, GRIA2, ASB12, GUF1, SNAR-I, CCDC190, C4orf46, SPMIP2, RXFP1, MAP9, TMEM144, LOC340017, GASK1B, CLDN1, PYDC2, MIR3688-1, MIR3688-2, MTMR8,
GUCY1A1, GNPDA2, ASIC5, OSTN, GPRASP3, CLDN16, YIPF7, ETFDH, FCGR3A, DROSHA, CCDC47, MIR30D, MIR30B, CTSO, FSTL5, CELSR1, LPP, CMKLR1, FCGR2B, HSPA7, FCGR2C, FCGR3B, RMST, PIAS2, ADGB,
TMEM131L, NUP62CL, DDX42, STAT1, RAF1, NFS1, ROMO1, RBM39, C20orf173, KCTD8, PPFIA4, BRD3, KCNK9, COMMD7, MAPRE1, NORAD, SACK1C, GDF5, CEP250, RBM12, BPIFB1, BPIFA1, BPIFA4P, BPIFA2, BPIFB2,
BPIFB6, BPIFB3, SPAG4, MIR4722, CPNE1, ERGIC3, SCAND1, CRSP8P, SCHIP1, C20orf203, NBEA, UQCC1, EIF6, MMP24, ZNF341, PXMP4, SNTA1, CDK5RAP1, CHMP4B, CTU2, LOXHD1, ERCC2, ATP2B3, SBNO2, PHF20,
DNMT3B, LOC149950, SNORD12C, SNORD12B, ZFAS1, SNORD12, AAR2, EPB41L1, BPIFA3, CNBD2, PROCR, SUN5, BPIFB4, C20orf144, NECAB3, E2F1, ACTL10, EIF2S2, RALY, MIR4755, ASIP, AHCY, TP53INP2, MAP1LC3A, NCOA6,
MIR644A, DYNLRB1, PIGU, HMGB3P1, ACSS2, MYH7B, MIR499A, MIR499B, EDEM2, GSS, TRPC4AP, ARFGEF2, ZNFX1, ZBED6, FMOD, PCDH9, ADORA1, ZC3H11A, OPTC, BTG2, BTG2-DT, CHIT1, CHI3L1, PRELP, SNORA77,
LAX1, LINC00260, SNRPE, KCNB1, LINC00494, ETV3L, ETV3, CYCSP52, INSRR, SH2D2A, FCRL4, CRABP2, MRPL24, METTL25B, ISG20L2, HDGF, PRCC, CD1C, CD1A, LOC646268, B4GALT5, ASCL5, CYB5R1, PCAT6, MGAT4EP,
ADIPOR1, RABIF, TMEM183A, KLHL12, PTPN7, GPR37L1, MRPL23, ARL8A, KDM5B, LOC100131496, NCOA3, NES, BCAN, CBFA2T2, UBE2T, PTPRVP, ITCH, LGR6, RAB5IF, SLA2, TGIF2-RAB5IF, TGIF2, MYL9, DDX27, CSE1L,
IQCJ-SCHIP1, DSN1, DDX59, UNC13C, ST8SIA1, MYOG, ATP2B4, SOX13, LINC00303, KISS1, GOLT1A, ETNK2, REN, PIEZO1, FCRL5, FCRL1, FCRL2, FCRL3, CD5L, MIR765, LRRC71, ARHGEF11, OR10K2, CD1B, NXN,
TMEM9, IGFN1, PKP1, INAVA, LAD1, KIF21B, CACNA1S, GPR25, LOC148709, PHLDA3, MIR3616, ZMYND8, MIR5191, RPS10P7, MIR9-1HG, MIR9-1, TTC24, NAXE, GPATCH4, HAPLN2, RHBG, BGLAP, TSACC, PAQR6, VHLL,
SMG5, GLMP, TMEM79, FER1L4, CCT3, NOL4L, NDRG3, KIF14, CAMSAP2, TAC3, AVIL, EEF1AKMT3, TSFM, METTL1, GALNT2, OR10R2, OR10T2, NTRK1, OR10K1, PEAR1, OR10Z1, OR10X1, OR6P1, CD1E, CD1D,
PPP1R12B, TNNI1, TNNT2, TRAPPC9, SHISA4, PREX1, OR6K6, OR6N2, OR6N1, OR6K2, MEF2D, PMF1, PMF1-BGLAP, IQGAP3, CFAP126, SDHC, MPZ, SLC2A10, TP53RK, STAU1, SLC35H1, CDH22, ZNF334, ZNF663P, OCSTAMP,
ELMO2, MKRN7P, SLC12A5, NCOA5, CD40, RNPEP, ELF3, DLGAP4, OSER1-DT, FITM2, GDAP1L1, R3HDML, OSER1, TSG1, LRP1, NXPH4, STAC3, R3HDM2, SHMT2, COXFA4L2, MIR1228, STAT6, MYO1A, ZBTB39, ACKR5,
NAB2, NEMP1, MYBPH, AGAP2, TSPAN31, MARCHF9, AGAP2-AS1, CDK4, B4GALNT1, ARHGEF25, SLC26A10P, DTX3, TIMM17A, PTGIS, ARHGAP9, INHBE, MIR26A2, MTCL2, OR6K3, MIR1231, IPO9, SULF2, MNDA, INHBC, MDM4,
FCER1G, NIT1, KLHDC9, B4GALT3, TOMM40L, PFDN2, MIR5187, UFC1, APOA2, ARHGAP30, USF1, NECTIN4, DEDD, USP21, ADAMTS4, NDUFS2, NR1I3, PPOX, PCP4L1, TSTD1, TTI1, LOC100287792, PIK3C2B, MIR214, DNM3OS,
MIR3120, MIR199A2, PIGC, VAMP4, MYOC, METTL13, TMEM81, RBBP5, SDR9C7, RDH16, UNC45A, RCCD1, LOC100506844, ATP23, SLC13A3, PIP4K2C, DDIT3, MARS1, DCTN2, MBD6, UBE2C, TNNC2, TMCC2, TLDC2, ITLN2,
ITLN1, SAMHD1, PLTP, CTSA, PCIF1, MMP9, SNX21, LY9, SLAMF7, CTDSP2, AIM2, IFI16, H19, MIR675, MRPL23-AS1, MIR557, SLC45A3, NUCKS1, LEMD1-AS1, ELK4, SLC60A1, CDK18, LOC284578, NUAK2, LOC284581,
RAB29, SLC41A1, KLHL20, ANKRD45, LOC730159, PRDX6, TNFSF18, TNFSF4, NAV2, SLC25A44, SEMA4A, F11R, ADIG, SNORA71C, SNORA71B, SNORA71A, SNORA71E, SNORA60, SNHG17, SNHG11, SNORA71D, RALGAPB, MROH8, BPI, TGM2,
RPRD1B, VSTM2L, LINC00489, JPH2, FASLG, SUCO, C1orf105, TOP1P1, FMO2, FMO6P, GORAB, METTL18, DSTYK, MIR555, RUSC1-AS1, RUSC1, CLK2, ENTREP3, SCAMP3, FDPS, CNTN2, KIAA1755, SSR2, HNF4A, OS9,
LMOD1, SNORD47, SNORD44, SNORD81, SNORD80, ZBTB37, GAS5, SNORD77, SNORD74, SNORD75, SNORD78, SNORD79, SNORD76, GAS5-AS1, GLI1, CYP27B1, PYHIN1, WFDC3, DNTTIP1, ODR4, TPR, PRG4, OCLM, ZSWIM1, SPATA25,
NEURL2, ZSWIM3, PTGS2, ACOT8, ZNF335, SCARNA4, MIR135B, SNORA80E, RXFP4, RIT1, SELL, KHDC4, ARHGEF2, OR10J3, OR10J1, CADM3-AS1, DUSP23, ACKR1, PRRX1, LINC01133, CFAP45, CADM3, CRP, VSIG8, RASAL2-AS1,
CREG1, MPC2, TIPRL, ANKRD36BP1, SFT2D2, LOC100505918, MIR1295A, MIR1295B, FMO3, XCL2, XCL1, NAV1, KLHDC8A, SLC26A9, PM20D1, POU5F1P4, CENPL, LRRN2, SACK1D, FIRRM, SCYL3, PKLR, HCN3, RPN2, MANBAL,
GHRH, NNAT, BLCAP, CTNNBL1, PRRC2C, RGS4, RGS5, ASH1L-AS1, RAB25, LAMTOR2, MEX3A, UBQLN4, L3MBTL1, MYBL2, POGK, ILDR2, TADA1, MAEL, SRSF6, SYT11, PPP1R16B, KIF5A, IVNS1ABP, GS1-279B7.1, EDEM3,
RNF2, TRMT1L, RC3H1, MIR4654, C1orf226, SPATA46, UHMK1, MIR556, HSD17B7, CASQ1, NHLH1, DCAF8, SUMO1P3, PEA15, ATP1A2, KCNJ10, PIGM, OR6Y1, RPL31P11, FCRLB, DUSP12, FCRLA, ZNF281, PDC, CCDC181,
BLZF1, SLC19A2, NCSTN, ADCY10, LEMD1, GON4L, SEC16B, CXXC5, DHX35, OR10J5, APCS, FCRL6, IGSF9, TAGLN2, RCSD1, TBX19, MRPS14, STX6, RUMY1, MIR3121, SLC32A1, ACTR5, FLJ23867, IER5, SLC9C2,
DARS2, LINC01699, ASH1L, TSEN15, NRG2, MSTO1, CFHR2, FMO9P, SRC, FMO4, FMO1, LINC01142, NUF2, GTSF1L, DPT, TOX2, CSRNP2, LMNA, TMPRSS12, IFT52, GPA33, STYXL2, HSPA6, FCGR2A, LOC100505795,
SERPINC1, LOC440700, OLFML2B, SH2D1B, PEX19, CD84, SLAMF6, IGSF8, KCNJ9, KIAA0040, TNN, SCARNA3, CCNQP1, TAMALIN, ATG101, ACVR1B, MIR3658, F5, PLA2G4A, COPA, TDRG1, LOC339568, LOC730102, FCER1A, SNHG28,
SLAMF8, TOR3A, ATP1B1, MIR488, MIR4424, TEX35, C1orf220, GPR161, LINC00626, FAM78B, MIR921, AVPR1B, KRT3, KRT1, KRT2, KRT76, KRT6B, KRT6C, KRT6A, KRT5, KRT74, KRT73, KRT72, TOR1AIP2, LHX4-AS1,
ACBD6, SHCBP1L, MIR1293, LIMA1, CERS5, COX14, CEP350, RGS8, COLGALT2, SMG7, SMG7-AS1, NCF2, APOBEC4, ARPC5, ZBTB41, ASPM, C1orf21, LHX9, C1orf53, MIR181B1, MIR181A1, CD247, NTMT2, MIR3119-1, MIR3119-2,
LBP, EMILIN3, LPIN3, FAM149A, MTHFD1L, RBL1, LETMD1, HIGD1C, TMT1A, POU2F1, KRT7, LINC00592, KRT81, DYRK2, KRT18, LMX1A, FAM186A, TMCO1, PLCG1, UAP1, SLAMF1, LINC00862, FIGNL2, ANKRD33, NR4A1,
ATF6, LINC00951, IL24, FCAMR, FCMR, PIGR, MAFB, SRGAP2, FAM20B, MR1, CACYBP, KRT71, KRT79, KRT78, KRT77, ZNF648, RNASEL, ARHGAP40, LRRC10, CCT2, MIR3913-2, MIR3913-1, DHX9, LOC100506023, QSOX1,
LOC284648, RGL1, F13B, PTPRC, ATP6V1G3, KRT80, LYZ, MIR1279, YEATS4, SLC4A8, CAND1, KRT82, DAZAP2, BIN2, POU6F1, TFCP2, SLC11A2, APOE, TOMM40, NECTIN2, RGS16, BCL3, CEACAM16, MIR4531, CEACAM19,
GPR52, TOP1, ZHX3, VANGL2, LINC02874, SYT2, HMCN1, PFKFB2, YOD1, DYRK3, CD55, C4BPA, C4BPB, RASSF5, IL10, UBE2D2, IKBKE, MPZL1, ANGPTL1, CSRP1, KRT4, MGAT4C, LLPH, TEDDM1, GLUL,
LINC00272, RGSL1, LAMC1, TOR1AIP1, LINC00299, KIRREL1, NAA25, ERP29, TMEM116, TRAFD1, NPHS2, ITGB7, CSAD, ZNF740, RARG, IGFBP6, CPSF6, C1orf116, LOC100507250, SLC35E3, RAP1B, SNORA70G, NR5A2, SCN8A, CELA1,
RPSAP52, HELB, KRT86, SMAGP, CBLC, TRAPPC6A, APOC4-APOC2, RELB, CLASRP, APOC4, APOC1, GEMIN7, APOC1P1, ZNF296, PPP1R37, BCAM, APOC2, BLOC1S3, EXOC3L2, USP3, IPO8, LINC00941, PHETA1, ODF4, PTPRB,
SLAMF9, ACVRL1, SELP, IL20, CD244, RALGPS2, BRINP2, CD300LG, DCAF6, SOST, DUSP3, TMBIM4, CFAP97D1, RHEX, ADAM1A, KCNMB4, BEST3, MIR4749, PTOV1, CNOT2, CRB1, CFHR5, USP30-AS1, LRIG3, MIR4751,
CPM, NUP107, MDM2, CLPTM1, DNM3, GALNT6, PVR, NFASC, NKPD1, NPL, DAPK2, HECTD4, FBXL22, USP3-AS1, RXRG, CAPRIN2, LARP4, ALDH9A1, SH2B3, CUX2, DHX8, ETV4, FLJ13224, SINHCAF, RASAL2,
ALKBH2, PPY, MPP2, FAM215A, AKNAD1, MAPKAPK2, CR2, IL19, MPP3, IRAK3, MIR4735, TMEM101, NAGS, MEOX1, KIAA1614, MAPKAPK5-AS1, ALDH2, LAMC2, FLT3LG, PIH1D1, ALDH16A1, PTOV1-AS1, NEK7, SOAT2, USP30,
LOC283335, TBC1D17, MIR4750, SIGLEC16, DDX11, MSRB3, LINC02389, ATF1, APH1B, SGK2, LACTB, PAPPA2, IFNG, IL26, SAXO6, IL22, DIP2B, DDR2, MYL2, VHRT, MIR2117, FOXN4, UNG, KCTD10, PYY,
ASTN1, CD34, RGS18, NOS1AP, HMGA2, BATF3, LINC00467, HDAC5, G6PC3, SERTAD4-AS1, DKKL1, SERTAD4, SLC17A7, GFY, PTH2, CCDC144BP, LSM12, KRT8, MAPKAPK5, FAM163A, PCDHB17P, FUZ, MED25, LHX4, ADM5,
MIR5088, CPT1C, PRMT1, PNKP, BCL2L12, IRF3, FAM106A, CACNA1E, NOSIP, PRRG2, DENND1B, AKT1S1, SCAF1, RRAS, NEK2, SVOP, DAO, SLC16A7, PRR12, FERMT3, LEMD3, WIF1, LRRC52, FCN2, FCN1,
MIR3689D2, MIR3689D1, MIR3689C, MIR3689B, MIR3689A, MIR3689F, MIR3689E, RAB8B, CA12, NENF, RPS27L, TPM1, MGST3, DENND5B, PTPRR, LOC401557, PACC1, SNORA16B, PPP2R5A, PBX1, PPP1CC, ARL4D, MIEN1, MIR4728, MMAB,
UBE3B, TCAP, PNMT, STARD3, PGAP3, MIR29C, MIR29B2, LOC148696, MIR3122, DTL, GIT2, RD3, TRAF5, CD37, GARIN4, TEAD2, ATF3, KASH5, HROB, AVPR1A, ACAD10, PCDHB7, PCDHB8, TSKS, RAB3IP,
AP2A1, ZNF473, ABR, HVCN1, TCTN1, KIFAP3, MACROD1, SLC30A1, FICD, ISCU, SART3, CORO1C, SELPLG, TMEM119, RXYLT1, STIP1, EIF4B, MARK4, CKM, MGC15885, ANAPC7, MIR190A, RAD9B, ARPC3, ATP2A2,
GPN3, VPS29, FAM216A, LOC400794, SIGLEC11, KRT83, IFT81, ATF5, C12orf76, ANKRD13A, PLEKHA6, RCOR3, GGT7, CCDC63, KRT84, NEUROD2, PPP1R1B, MVK, MIR4497, FAM222A, FAM222A-AS1, ABL2, TCHP, FLVCR1-DT, KCNT2,
MIR4324, COP1, TATDN3, NSL1, MROH9, SLC6A16, BRAP, RNU6ATAC, SAE1, NMNAT2, PPTC7, MIR181A1HG, SSH1, RSPH6A, INTS7, MIR4669, ANGEL2, VASH2, FLVCR1, SNORD67, MIR5582, DKFZP434J0226, IGFL2, DDX11-AS1, RPS6KC1,
TSPAN11, CD48, GRB7, PLXNA2, LINC01465, MIRLET7I, MON2, TRPV4, GLTP, FBXO46, MIR642B, MIR642A, TDRD5, DMWD, DMPK, RGS21, MIR3190, MIR3191, BBC3, INAFM1, OLFM1, LPGAT1, SYMPK, NANOS2, LRP4-AS1,
FOXA3, CHRM4, MIR4688, MDK, CREB3L1, DGKZ, MIR320E, FKRP, STRN4, IGFL1, IGFL3, SLC1A5, IRF2BP1, MYPOP, EIF1, GAST, KCNJ14, CYTH2, KRT38, LOC100505782, KRT31, MEIS3, GPR4, RGS13, MIR330,
EML2-AS1, EML2, G6PC1, AARSD1, RND2, PTGES3L-AARSD1, VAT1, RPL27, IFI35, PTGES3L, CD46, RASIP1, MAMSTR, GIPR, FUT1, IZUMO1, FGF21, SNRPD2, QPCTL, RGS1, NAPA-AS1, KPTN, NAPA, LOC388553, SIX5,
SYT14, RXRA, WDR5, BRINP3, FRS2, CCDC9, ZBTB46, CBX3, NFE2L3, HNRNPA2B1, ZNF473CR, NBR1, CCDC200, TMEM106A, CD82, EMP3, TMEM143, ODAD1, LCN9, SOHLH1, ZNF114, CARD8-AS1, CDK12, ZPBP2, NTN5,
DBP, CA11, SPHK2, RPL18, KRTAP17-1, KRTAP16-1, NBR2, PAH, LINC00485, IGFL4, NOVA2, ARL17A, CKAP5, MIR3160-1, MIR3160-2, ZNF408, NSFP1, PNMA8B, PNMA8A, PRKD2, PTGIR, DACT3, GNG8, DACT3-AS1, SNAR-E,
AP2S1, SELENOW, HAP1, TPRX1, KRT34, KRT32, KRT35, NOP53, SNORD23, KRT36, KRT17, KRT42P, KRT16, IKZF3, LMTK3, SLC8A2, KRT37, GNPTAB, TMEM250, RGS2, LINC00910, LINC00671, AOC4P, ENTR1, PMPCA,
CNTD1, RUNDC1, VPS25, WNK4, COA3, C9orf163, INPP5E, SEC16A, AOC2, BECN1, AOC3, RAMP2-AS1, RAMP2, PSME3, ASCL1, CTSE, STAC2, CACNB1, RPL19, ARL5C, ZNF541, APPL2, PLXDC1, LRRC37A11P, FBXO47,
NOPCHAP1, TMEM263, CRY1, RIC8B, C5AR2, C5AR1, MIR205HG, MIR205, ERCC1, POLR1G, PPM1N, INTS13, FOSB, RTN2, HSD17B14, BCAT2, FGFR1OP2, UBAC1, GSDMB, SYNGR4, KDELR1, GLT6D1, DPY19L2, ETFRF1, FREY1,
PEX16, LARGE2, KRT33A, FANCE, RPL10A, ZNF76, DEF6, MIR4302, KRT10, KRT28, KRT10-AS1, BHLHE41, PPP1R13L, RASSF8-AS1, SSPN, KRT12, KRT20, KRT39, KRT23, KRTAP3-2, KRTAP3-3, KRTAP3-1, KRT40, KRTAP1-5, C12orf75,
DRAM1, CCDC61, MIR769, PGLYRP1, SYCP3, F2, ARHGAP1, SLC35C1, CABP5, PLA2G4C, PPP5D1P, SNX10, CCDC8, KRT13, KRT14, SPACA4, SACK1E, FKBP10, JUP, P3H4, KRT9, MIR148A, HCFC2, GPR179, MRPL45,
TRAF3IP3, C1orf74, SKAP2, HOXA10, HOXA7, HOXA6, HOXA5, HOXA4, HOXA3, HOXA2, HOXA1, HOXA9, HOTAIRM1, HOXA10-HOXA9, HOXA-AS3, MIR196B, HOXA10-AS, IRF6, TRIL, CR1L, HSD11B1, G0S2, TRPM4, LASP1NB, LOC100131347,
TCP11L2, KCNA7, NTF4, LIN7B, CGB8, CGB5, CGB7, CGB1, CGB2, SNAR-G1, SNAR-G2, CGB3, LHB, SNRNP70, RUVBL2, C19orf73, MTERF2, LOC100505978, KIAA0087, MAPK8IP1, CRY2, PACSIN1, SPDEF, KRT19, KRT15,
MIR4674, VASP, C12orf71, PPP1R15A, MED21, TULP2, PLEKHA4, TM7SF3, KCNT1, CAMSAP1, ORMDL3, SPMAP1, MIR4727, SNORA21, CWC25, PIP4K2B, C8G, LCNL1, CLIC3, PTGDS, LCN12, PAXX, DPP7, TEAD3, TLN2,
LCN8, LCN15, DIPK1B, SNHG7, LOC100128593, LCN6, SNORA17A, SNORA17B, LCN10, SCUBE3, CCDC183, CCDC183-AS1, TMEM141, KRTAP1-3, LRP4, SPIC, AGPAT2, EGFL7, MIR126, MANSC4, WASHC3, IGF1, MRPS35, REP15, ATG13,
HRC, ERGIC2, FAR2, USP15, SWT1, SRGAP1, ODAD4, SUMO3, PPP5C, EHD2, CRX, LINC00974, NT5C3B, KLHL10, NKIRAS2, DNAJC7, CNP, KLHL11, GHDC, TDG, HSP90B1, UQCC6, MIR3652, NFYB, GLT8D2,
NT5DC3, FBXW5, LINC02909, AJM1, EDF1, MAMDC4, SULT2B1, RABL6, MIR4479, PHPT1, MIR4292, C12orf42, TRAF2, BICRA, FOXB1, GLRX2, SOCS7

Gene set: CAOV3
